ZNF573 (zinc finger protein 573)
Homo sapiens, ChEA3 tissue library, circulatory

Content: genes co-expressed with the factor in samples of this tissue

Co-expressed genes (300):
GPALPP1 ZNF559 SPICE1 ZNF765 SLC22A25 RP11-169L17.3 ZNF429 GLRA3 DCHS2 PTCD3 PXMP4 PDXDC2P ZNF595 SLC18A1 SRP72P2 RP11-64D22.1 ZNF812P MTERF1 TCEANC2 IFT88 TVP23A MFSD8 INSL4 SUCLG2P4 MCM9
ZNF626 ZNF808 LYRM7 TBC1D32 LRRTM4 HTR3B AGGF1P8 OR7A5 CEP57L1 AC156455.2 PPP5D1P ZNF737 B3GAT1 TDRD3 SCG3 RAD9B PAAF1 ZNF420 ZNF557 CROCCP3 GAPDHP39 ZNF564 CYP20A1 CACNG2 AC104651.2
CRBN POGLUT1 KLHL8 TPK1 PTPN2P1 RP11-15J10.8 ZNF791 CEP97 TPTE2P2 ZNF667 AC004980.9 RP11-29O13.1 HUNK DPY19L1P1 ZNF100 KIAA0825 SSBP2 RP1-274L7.4 EPS15P1 ST7L ZNF7 RPL9P30 TMPRSS12 C12orf76 TRMT10B
WSCD2 DET1 DRC8 AGBL1 USF3 SCAPER LRRC57 ZNF552 CEP44 CDKAL1 CCDC171 VSX1 HIBCH RP5-1000K24.2 LRRC49 AP000866.1 ZNF529 ALG11 BTBD8 PARGP1 TRNT1 MPHOSPH9 PABPC1P11 LINS1 USP45
RP11-307A17.2 MARCHF7 ALG10B EMSY STRC ZFP14 ZNF611 ZNF562 MEIOC BEST3 ARID2 ZNF8 CCDC30 FMR1 ZRANB3 ZNF876P SPATA31C1 ZNF28 CHMP1B2P CTDSPL2 AMD1P4 TYW5 BMS1P2 SYF2P2 NAPG
PAPOLG FANCM GADL1 SFXN2 FBXW12 ZNF844 POFUT3 CNTLN SUGT1 OSGEPL1 AEBP2 MMS22L DYDC2 ZNF347 HDAC1P2 ZNF225 ANKRD20A19P ABHD12B UGT1A1 SHPRH INO80D TTC34 ANKRD20A1 ZNF570 POU5F1P5
PDS5B CACUL1 AMY2B ZNF70 RP11-56B16.2 ZNF383 ZNF546 CCDC180 POLK KRABD5 NUDT6 HTRA4 ADAM22 TMEM116 ATP8A2P3 GGNBP1 ZNF382 AC008072.1 CASP14 SLC13A4 RP11-665C16.1 PON1 ZNG1A ZNF141 CTD-2179L22.1
TENT2 FIGN SEPTIN7P1 SEC14L6 RP11-648O15.1 KLF8 TULP4 EFCAB6 MRPL42 GRM6 ADAM3A CLLU1 RPL13AP17 PALS2 NIBAN3 GYG2P1 TEX9 INSYN2A RPS3AP32 PEX1 SYT10 PRR4 RPS3P7 RP11-744K17.8 ZNF260
POLR1HASP TRIP11 TAF8 CFAP221 PTGR2 ZNF780B ZNF37BP LIN7C PRSS55 CTD-2561J22.2 QTMAN FBXO22 AKAP9 CHRNA7 RP11-646I6.3 ZNF484 ANKRD20A4P KANSL1L FYB2 POC1B ZNF445 RP11-391L3.5 PIK3C3 NPAP1 RP11-477G18.2
NDUFAF5 PRMT8 ZP2 NPAT ZPR1P1 ZNF439 GTF2IP7 GPX6 BARD1 ZNF365 NPM1P37 AP000654.5 KCNMB1 AGO3 MIA2 TMPRSS15 RP11-407P15.1 DNAH9 ZNF440 LECT2 ICE2 THAP6 ZNF761 DLEU1 CIMIP5
PSMD8P1 SYNJ2BP GEMIN2 ADH4 XPNPEP3 PIBF1 NBEAL1 SYCP2L ZNF83 KIAA0586 GFAP CPN2 EFCAB3 CTD-3145H4.1 SLC60A2 HELB XRCC2 RP11-849H4.2 LDHC UNC13C LCN15 ZKSCAN3 ZNF514 ZNF670-ZNF695 KIR3DX1
ABRAXAS1 ZFP37 THUMPD1 PTBP2 DYNAP ZNF891 EEF1B2P7 ASCC1 SACK1F ULK4 SULT1C5P STXBP4 C9orf43 CFAP92 NT5DC3 RP11-504P24.3 NUDT3 CALB1 RP11-157L3.11 RP11-144O23.8 GTF2F2P1 PTEN MYT1 FBXO3 HSPA4L
